ABalaaapplr
Caenorhabditis elegans, WormBase anatomy annotations

embryonic cell

Identifier: WBbt:0006264
Parent terms: is a apoptotic cell; is a embryonic cell

Genes expressed here (3):
- egl-18 (Putative transcription factor egl-18): WBPaper00004833
- hcp-3 (Histone H3-like centromeric protein hcp-3): uncertain, WBPaper00005281
- elt-6 (Transcription factor elt-6): WBPaper00004833
